Disease: split hand-foot malformation 4
Species: Drosophila melanogaster
Database: Alliance of Genome Resources disease annotations
Description: A split-hand/foot malformation that has material basis in heterozygous mutation in the TP63 gene on chromosome 3q28.
Identifier: DOID:0090023
Synonyms: SHFM4
Parent terms: is a autosomal dominant disease; is a split hand-foot malformation
Evidence codes: IEA electronic annotation

Associated genes (1):
- p53 (p53): implicated via orthology, IEA based on TP63 (Hsa)
